Organism: Rattus norvegicus
Source: Gene Ontology annotations
Aspect: biological process
Further genes annotated only to more specific terms: 342
Evidence codes: IDA direct assay; IEA electronic annotation; IEP expression pattern; ISO sequence orthology; ISS sequence or structural similarity

Genes annotated directly (37):
- Aanat (aralkylamine N-acetyltransferase): involved in, IEP PMID:18001324
- Asns (asparagine synthetase (glutamine-hydrolyzing)): involved in, IEP PMID:16885923
- Bdnf (brain-derived neurotrophic factor): involved in, IEP PMID:17640634
- Bhlhe40 (basic helix-loop-helix family, member e40): involved in, IDA PMID:12397359; IEP PMID:12397359
- Clock (clock circadian regulator): involved in, IEP PMID:10471199
- Clu (clusterin): involved in, IEP PMID:11803476
- Cry1 (cryptochrome circadian regulator 1): involved in, ISS; ISO
- Cry2 (cryptochrome circadian regulator 2): involved in, ISS; ISO
- Dnm2 (dynamin 2): involved in, IEP PMID:22666495
- Drd4 (dopamine receptor D4): involved in, IEP PMID:19482058
- Dusp1 (dual specificity phosphatase 1): involved in, IEP PMID:15527789
- Dynlrb1 (dynein light chain roadblock-type 1): involved in, IEP PMID:10816553
- Elk1 (ETS transcription factor ELK1): involved in, IDA PMID:10383826
- Fmr1 (fragile X messenger ribonucleoprotein 1): involved in, IEP PMID:15564573
- Fos (Fos proto-oncogene, AP-1 transcription factor subunit): involved in, IEP PMID:11146118
- Fosl2 (FOS like 2, AP-1 transcription factor subunit): involved in, IEP PMID:11146118
- Gh1 (growth hormone 1): involved in, IDA PMID:19091612
- Grin2a (glutamate ionotropic receptor NMDA type subunit 2A): involved in, IEP PMID:19850826; IEA
- Grk1 (G protein-coupled receptor kinase 1): acts upstream of or within, ISO | involved in, IEP PMID:3950623; IEA
- Guca1b (guanylate cyclase activator 1B): involved in, IEA; ISO
- Gucy2f (guanylate cyclase 2F): involved in, IEA; ISO
- Junb (JunB proto-oncogene, AP-1 transcription factor subunit): involved in, IEP PMID:11146118
- Jund (JunD proto-oncogene, AP-1 transcription factor subunit): involved in, IEP PMID:11146118
- Mapk10 (mitogen activated protein kinase 10): involved in, ISS; ISO
- Mat2a (methionine adenosyltransferase 2A): involved in, IEP PMID:15504733
- Myo15a (myosin XVA): involved in, IDA PMID:21479269
- Ntrk2 (neurotrophic receptor tyrosine kinase 2): involved in, IEP PMID:17640634
- Ogg1 (8-oxoguanine DNA glycosylase): involved in, IEP PMID:15979612
- Polg (DNA polymerase gamma, catalytic subunit): involved in, IEP PMID:15979612
- Pparg (peroxisome proliferator-activated receptor gamma): involved in, ISO
- Prph2 (peripherin 2): involved in, IEA
- Rom1 (retinal outer segment membrane protein 1): involved in, IEA
- Rp1 (RP1, axonemal microtubule associated): involved in, IEA
- Rpe65 (retinoid isomerohydrolase RPE65): involved in, IEP PMID:17389522
- Slc24a1 (solute carrier family 24 member 1): involved in, ISO
- Syne1 (spectrin repeat containing nuclear envelope protein 1): involved in, IEP PMID:8700883
- Th (tyrosine hydroxylase): involved in, IEP PMID:21185915

Genes annotated directly: acts upstream of or within, ISO (17):
- Rho (rhodopsin)
- Slc4a10 (solute carrier family 4 member 10)
- Gnat2 (G protein subunit alpha transducin 2)
- Slc1a2 (solute carrier family 1 member 2)
- Ric8a (RIC8 guanine nucleotide exchange factor A)
- Fech (ferrochelatase)
- Kmt2a (lysine methyltransferase 2A)
- Drd2 (dopamine receptor D2)
- Gpr179 (G protein-coupled receptor 179)
- Gja10 (gap junction protein, alpha 10)
- Abcg2 (ATP binding cassette subfamily G member 2)
- Gnat1 (G protein subunit alpha transducin 1)
- Lrit3 (leucine-rich repeat, Ig-like and transmembrane domains 3)
- Large1 (LARGE xylosyl- and glucuronyltransferase 1)
- Slc1a3 (solute carrier family 1 member 3)
- Lrit1 (leucine-rich repeat, Ig-like and transmembrane domains 1)
- Bbs10 (Bardet-Biedl syndrome 10)

GO term: response to light stimulus
Any process that results in a change in state or activity of a cell or an organism (in terms of movement, secretion, enzyme production, gene expression, etc.) as a result of a light stimulus, electromagnetic radiation of wavelengths classified as infrared, visible or ultraviolet light.
Identifier: GO:0009416
Parent terms: is a response to radiation
Child terms with annotated genes: visual behavior (85); response to UV (183); detection of light stimulus (57); response to blue light (6); response to red or far red light (1); response to light intensity (26); photoperiodism (32); photoresponse recovery (6); cellular response to light stimulus (135)
